Cell type: Radial glial progenitor cell, Brain
Species: Mus musculus
Database: CellMarker 2.0
Papers: Imprinted Cdkn1c genomic locus cell-autonomously promotes cell survival in cerebral cortex development. Nature communications 2020 (PMID 31924768)
Tissue: Brain
Condition: normal

Marker genes (1):
- Pax6 (paired box 6): experiment (PMID 31924768)
